Gene set: adult
Species: Homo sapiens
Database: Harmonizome dataset Phosphosite Textmining Biological Term Annotations
Description: Fully developed and mature: GROWN-UP. (BRENDA Tissue and Enzyme Source Ontology, BTO_0001043)
Set type: biological term
Association: protein-biological term associations by occurrence of biological term in abstracts of publications describing phosphosite on protein
Measurement: association by text-mining

Genes (271):
ABL1, ACACA, ACACB, AHSG, AKT1, APLP1, APLP2, APOA1, APP, APPL1, ARHGAP33, ATF2, ATF4, ATM, ATP5F1B, BAD, BCL2, BRAF, BRCA1, CABYR, CACNA1C, CACNB2, CALD1, CAMK2A, CAMK2D,
CAMK2G, CASQ1, CASQ2, CASR, CAV1, CCDC88A, CCND1, CD22, CDK1, CDK2, CDK5R1, CDKN1A, CDKN1B, CEBPA, CHEK1, CHEK2, CPEB1, CPT1A, CREB1, CRYAB, CSF2RB, CSNK1A1, CSNK2A1, CTNNB1, DAPK1,
DCD, DCLK1, DCLRE1C, DES, DLG2, DPYSL2, DPYSL3, DYRK1A, DZIP1, EEF2, EGFR, EIF4B, EIF4E, EIF4EBP1, ELF1, ENO1, EPHA3, ERBB2, EZH2, EZR, FAS, FGA, FGFR1, FGFR2, FLI1,
FLT3, FLT4, FMR1, FOSB, FOSL2, FOXO1, FOXO3, FOXO6, FSCN1, FXYD1, GABRG2, GAP43, GATA1, GATA4, GJA1, GJC1, GLIS2, GNB1, GP1BB, GRIA1, GRIN1, GRIN2B, GRIN2C, GSK3A, GSK3B,
GYS1, H2AX, H3-3B, H3C1, HDAC5, HSF1, HSPB1, HSPB6, HTRA2, HTT, IBSP, IGF2BP1, IKBKB, IRS1, ITGB1, JAK1, JUN, KCNA4, KCNE2, KCNJ2, KCNN4, KLF1, KMT2E, LCN1, LCP2,
LIPE, MAP1B, MAP2K1, MAP2K5, MAPK1, MAPK14, MAPK3, MAPK8, MAPT, MARCKS, MDM2, MECP2, MEF2A, MEF2C, MIP, MKLN1, MPZ, MTOR, MYBPC3, MYC, MYH9, MYL12B, MYL2, MYOD1, NBN,
NCAM1, NEDD4L, NEUROD1, NF2, NGEF, NKX3-1, NME1, NOS1, NOS3, NOTCH2, NR1I2, NR3C1, NSF, NTRK1, NTRK2, OPRM1, PAK1, PAK4, PBK, PDGFRA, PDHA1, PEA15, PHACTR3, PIK3R3, PLCG1,
PLIN1, PLN, POLR2A, POMC, PPARG, PPP1R12A, PPP1R12C, PPP1R1A, PPP2CA, PPP3CA, PRDX2, PRKAA1, PRKAA2, PRKCA, PRKCB, PRKCD, PRKCE, PRKCG, PRKCI, PRKCQ, PRKCZ, PRKD1, PRL, PTEN, PTK2,
PTK2B, PTPRA, PXN, RAF1, RASGRF2, RASSF1, RB1, RELA, REM1, RET, RGCC, RHO, RLIM, RMDN3, RPA2, RPS6, RPS6KA4, RPS6KA5, RPS6KB1, RYR1, RYR2, SHC1, SLC12A5, SLC4A3, SLC9A1,
SLC9A3, SLN, SMAD2, SNCA, SORBS3, SP1, SPRY2, SRC, SRF, SRI, SRSF1, SSB, STAT1, STAT2, STAT3, STAT4, STAT5A, STAT5B, STATH, STMN2, STX1A, STX1B, SYN1, SYN2, SYN3,
TAGLN2, TAL1, TARDBP, TBC1D4, TCP1, TH, TNNI3, TNNT2, TP53, TP53BP1, TP63, TPM1, TRPC4, TRPC6, TSC2, TUBB3, VIM, WASF1, WWOX, YAP1, ZFHX3
